Phenotype: Abnormal sebaceous gland morphology
Species: Homo sapiens
Database: Human Phenotype Ontology gene annotations
Description: Any structural anomaly of the sebaceous glands.
Identifier: HP:0032226
Parent terms: is a Abnormal skin adnexa morphology
Child terms with annotated genes: Sebaceous hyperplasia (1); Absent sebaceous glands (1)

Genes in whose patients this phenotype was looked for and not seen (1):
- HOXC13 (homeobox C13): ectodermal dysplasia 9, hair/nail type (OMIM:614931, 0/3)

Further genes annotated to more specific terms (2):
CDH3 FLCN
